# MMV667491

Organism: Homo sapiens
Source: DGIdb

Targets (5):
- GLP1R (glucagon like peptide 1 receptor): DTC
- GMNN (geminin DNA replication inhibitor): DTC
- IDH1 (isocitrate dehydrogenase (NADP(+)) 1): DTC
- KCNH2 (potassium voltage-gated channel subfamily H member 2): DTC
- RAD52 (RAD52 DNA repair protein): DTC
